Organism: Mus musculus
Source: TransmiR v3, ChIP-seq

Level 1: binding at a predicted promoter (258):
mmu-mir-362, mmu-mir-6973b, mmu-mir-3966, mmu-mir-8105, mmu-mir-546, mmu-mir-21c, mmu-mir-7212, mmu-mir-1668, mmu-mir-1970c, mmu-mir-1933, mmu-mir-6386, mmu-mir-22, mmu-mir-3099, mmu-mir-6367, mmu-mir-12180, mmu-mir-5618, mmu-mir-7657, mmu-mir-7688, mmu-mir-7019, mmu-mir-3079, mmu-mir-1938, mmu-mir-6925, mmu-mir-8112, mmu-mir-692-2, mmu-mir-7685,
mmu-mir-6380, mmu-mir-5113, mmu-mir-1191a, mmu-mir-670, mmu-mir-23a, mmu-mir-12197, mmu-mir-124-1, mmu-mir-3109, mmu-mir-500, mmu-mir-103-1, mmu-mir-5119, mmu-mir-6417, mmu-mir-709, mmu-mir-132, mmu-mir-130c, mmu-mir-92a-1, mmu-mir-7057, mmu-mir-6993, mmu-mir-7023, mmu-mir-6903, mmu-mir-467f, mmu-mir-8103, mmu-mir-532, mmu-mir-5627, mmu-mir-7084,
mmu-mir-3089, mmu-mir-7232, mmu-mir-7652, mmu-mir-185, mmu-mir-3093, mmu-mir-701, mmu-mir-3965, mmu-mir-7042, mmu-let-7c-1, mmu-mir-1927, mmu-mir-19a, mmu-mir-8108, mmu-mir-3473f, mmu-mir-7011, mmu-mir-146b, mmu-mir-6931, mmu-mir-10a, mmu-mir-9-2, mmu-mir-7036b, mmu-mir-12206, mmu-mir-12182, mmu-mir-6236, mmu-mir-1893, mmu-mir-7233, mmu-mir-449c,
mmu-mir-350, mmu-mir-7048, mmu-mir-3080, mmu-mir-6374, mmu-mir-7227, mmu-mir-188, mmu-mir-99a, mmu-mir-7025, mmu-mir-8094, mmu-mir-1962, mmu-mir-7223, mmu-mir-7014, mmu-mir-3064, mmu-mir-7046, mmu-mir-8118, mmu-mir-6955, mmu-mir-5110, mmu-mir-12195, mmu-mir-200c, mmu-mir-6994, mmu-mir-6390, mmu-mir-1945, mmu-mir-12187, mmu-mir-1898, mmu-mir-8090,
mmu-mir-7220, mmu-mir-17, mmu-mir-6401, mmu-mir-7086, mmu-mir-1968, mmu-mir-7653, mmu-mir-1950, mmu-mir-6928, mmu-mir-5615-1, mmu-mir-7020, mmu-mir-5623, mmu-mir-12184, mmu-mir-5625, mmu-mir-6945, mmu-mir-7222, mmu-mir-7005, mmu-mir-7030, mmu-mir-1941, mmu-mir-7660, mmu-mir-101c, mmu-mir-207, mmu-mir-6361, mmu-mir-468, mmu-mir-702, mmu-mir-204,
mmu-mir-7062, mmu-mir-669n, mmu-mir-6981, mmu-mir-2137, mmu-mir-6546, mmu-mir-26b, mmu-mir-7677, mmu-mir-7088, mmu-mir-3086, mmu-mir-5135, mmu-mir-8119, mmu-mir-1956, mmu-mir-144, mmu-mir-6538, mmu-mir-6377, mmu-mir-6949, mmu-mir-3057, mmu-mir-6975, mmu-mir-7022, mmu-mir-719, mmu-mir-5103, mmu-mir-691, mmu-mir-5112, mmu-mir-8116, mmu-mir-6950,
mmu-mir-6912, mmu-mir-5130, mmu-mir-449a, mmu-mir-3473d, mmu-mir-27a, mmu-mir-6980, mmu-mir-7027, mmu-mir-8110, mmu-mir-7671, mmu-mir-12196, mmu-mir-101a, mmu-mir-6956, mmu-mir-26a-2, mmu-mir-12204, mmu-mir-12185, mmu-mir-155, mmu-mir-142a, mmu-mir-30c-1, mmu-mir-212, mmu-mir-7060, mmu-mir-3078, mmu-mir-5107, mmu-mir-29a, mmu-mir-677, mmu-mir-6961,
mmu-mir-7681, mmu-mir-5129, mmu-mir-8115, mmu-mir-142b, mmu-mir-5133, mmu-mir-6409, mmu-mir-3102, mmu-mir-128-1, mmu-mir-3075, mmu-mir-29b-1, mmu-mir-6982, mmu-mir-466q, mmu-mir-1942, mmu-mir-7650, mmu-mir-6999, mmu-mir-18a, mmu-mir-501, mmu-mir-30e, mmu-mir-7216, mmu-mir-125b-1, mmu-mir-6922, mmu-mir-3062, mmu-mir-1946b, mmu-mir-5104b, mmu-mir-12194,
mmu-mir-141, mmu-mir-615, mmu-mir-7682, mmu-mir-935, mmu-mir-1931, mmu-mir-1903, mmu-mir-3473e, mmu-mir-6403, mmu-mir-695, mmu-mir-24-2, mmu-mir-6992, mmu-mir-3083b, mmu-mir-12203, mmu-mir-7089, mmu-mir-688, mmu-mir-6948, mmu-mir-6964, mmu-mir-3065, mmu-mir-5098, mmu-mir-1895, mmu-mir-6376, mmu-mir-6400, mmu-mir-6345, mmu-mir-451a, mmu-mir-8120,
mmu-mir-129-2, mmu-mir-7063, mmu-mir-674, mmu-mir-9b-2, mmu-mir-8100, mmu-mir-6896, mmu-mir-19b-1, mmu-mir-6902, mmu-mir-8096, mmu-mir-196b, mmu-mir-140, mmu-mir-497b, mmu-mir-12188, mmu-mir-7001, mmu-mir-125b-2, mmu-mir-7221, mmu-mir-484, mmu-mir-7662, mmu-mir-9b-1, mmu-mir-6921, mmu-mir-671, mmu-mir-6418, mmu-mir-6244, mmu-let-7i, mmu-mir-5128,
mmu-mir-449b, mmu-mir-7226, mmu-mir-9-1, mmu-mir-9768, mmu-mir-12200, mmu-mir-20a, mmu-mir-6897, mmu-mir-7033

Level 2: binding at a promoter supported by high-throughput data (128):
- mmu-let-7a-2
- mmu-mir-100
- mmu-mir-106b
- mmu-mir-126a
- mmu-mir-148b
- mmu-mir-181a-1
- mmu-mir-181b-1
- mmu-mir-1843b
- mmu-mir-1894
- mmu-mir-1907
- mmu-mir-1930
- mmu-mir-1951
- mmu-mir-1966
- mmu-mir-1982
- mmu-mir-199a-1
- mmu-mir-21a
- mmu-mir-223
- mmu-mir-25
- mmu-mir-301a
- mmu-mir-3069
- mmu-mir-3076
- mmu-mir-3077
- mmu-mir-3084-1
- mmu-mir-3091
- mmu-mir-3094
- mmu-mir-3095
- mmu-mir-3103
- mmu-mir-320
- mmu-mir-324
- mmu-mir-326
- mmu-mir-33
- mmu-mir-330
- mmu-mir-331
- mmu-mir-339
- mmu-mir-3473g
- mmu-mir-3535
- mmu-mir-361
- mmu-mir-486a
- mmu-mir-491
- mmu-mir-5100
- mmu-mir-5114
- mmu-mir-5121
- mmu-mir-5122
- mmu-mir-5131
- mmu-mir-5619
- mmu-mir-5621
- mmu-mir-5624
- mmu-mir-6371
- mmu-mir-652
- mmu-mir-664
- mmu-mir-686
- mmu-mir-6898
- mmu-mir-6900
- mmu-mir-6904
- mmu-mir-6905
- mmu-mir-6908
- mmu-mir-6910
- mmu-mir-6911
- mmu-mir-6913
- mmu-mir-6916
- mmu-mir-6919
- mmu-mir-6920
- mmu-mir-693
- mmu-mir-6938
- mmu-mir-6947
- mmu-mir-6952
- mmu-mir-6957
- mmu-mir-6958
- mmu-mir-6966
- mmu-mir-6967-1
- mmu-mir-6967-2
- mmu-mir-697
- mmu-mir-6970
- mmu-mir-6971
- mmu-mir-6977
- mmu-mir-6979
- mmu-mir-6984
- mmu-mir-6987
- mmu-mir-6998
- mmu-mir-7000
- mmu-mir-7002
- mmu-mir-7003
- mmu-mir-7006
- mmu-mir-7007
- mmu-mir-7016
- mmu-mir-7021
- mmu-mir-7024
- mmu-mir-7026
- mmu-mir-7028
- mmu-mir-7036a
- mmu-mir-7037
- mmu-mir-7038
- mmu-mir-7043
- mmu-mir-7050
- mmu-mir-7051
- mmu-mir-7052
- mmu-mir-7059
- mmu-mir-706
- mmu-mir-7064
- mmu-mir-7068
- mmu-mir-7069
- mmu-mir-707
- mmu-mir-7075
- mmu-mir-7077
- mmu-mir-7078
- mmu-mir-7079
- mmu-mir-7080
- mmu-mir-7081
- mmu-mir-7082
- mmu-mir-7083
- mmu-mir-7090
- mmu-mir-7115
- mmu-mir-7119
- mmu-mir-7225
- mmu-mir-7661
- mmu-mir-7664
- mmu-mir-7665
- mmu-mir-7669
- mmu-mir-7675
- mmu-mir-7676-1
- mmu-mir-7676-2
- mmu-mir-7687
- mmu-mir-7a-1
- mmu-mir-8093
- mmu-mir-8097
- mmu-mir-8114
- mmu-mir-872
- mmu-mir-93

Transcription factor: Gata2 (GATA binding protein 2)
